SELPLG (Homo sapiens): relations recorded in MSigDB transcription factor motif sets

SELPLG has its expression controlled by FOXA1; FOXO4; IL10; MYOD1; MYOG; REPIN1; TCF3; TGIF1; UBP1.